porphyrin-containing compound metabolic process
Danio rerio, Gene Ontology annotations

The chemical reactions and pathways involving any member of a large group of derivatives or analogs of porphyrin. Porphyrins consists of a ring of four pyrrole nuclei linked each to the next at their alpha positions through a methine group.

Identifier: GO:0006778
Parent terms: is a tetrapyrrole metabolic process
Child terms with annotated genes: porphyrin-containing compound biosynthetic process (16); porphyrin-containing compound catabolic process (4); heme metabolic process (19)
Aspect: biological process
Evidence codes: IDA direct assay; IEA electronic annotation

Genes annotated directly (2):
- alas2 (5'-aminolevulinate synthase 2): involved in, IEA
- urod (uroporphyrinogen decarboxylase): acts upstream of or within, IDA PMID:9806541 | involved in, IEA

Further genes annotated to more specific terms (18):
rsad1, cox15, slc25a39, hmbsa, flvcr1, isca1, slc22a5, ppox, hmox1a, hmox1b, hmox2b, iba57, cox10, hmbsb, bdh2, atp5if1a, atp5if1b, tmem14ca
